Relations of Homo sapiens ARID1B in MSigDB transcription factor motif sets, through Pathway Commons

ARID1B has its expression controlled by ATF2; CEBPA; CEBPB; CEBPD; FOXA1; FOXC1; FOXJ1; FOXO4; HLF; NFIL3.